Disease: Confusion
Species: Rattus norvegicus
Database: Rat Genome Database disease ontology annotations
Description: A mental state characterized by bewilderment, emotional disturbance, lack of clear thinking, and perceptual disorientation.
Identifier: DOID:9000348
Synonyms: Bewilderment; Confusional State; Confusional States; Disorientation; Post-Ictal Confusion; Reactive Confusion
Parent terms: is a Neurobehavioral Manifestations
Child terms with annotated genes: subacute delirium (33)
Evidence codes: ISO sequence orthology

Genes annotated directly (5):
- Aars2 (alanyl-tRNA synthetase 2, mitochondrial): ISO from ClinVar PMID:21549344
- Cdk13 (cyclin-dependent kinase 13): ISO from ClinVar PMID:25741868
- Col5a1 (collagen type V alpha 1 chain): ISO from ClinVar PMID:25741868
- Slc25a19 (solute carrier family 25 member 19): ISO from ClinVar PMID:25741868
- Spg11 (SPG11 vesicle trafficking associated, spatacsin): ISO from ClinVar PMID:19105190

Further genes annotated to more specific terms (33):
- Ache (acetylcholinesterase)
- Ager (advanced glycosylation end product-specific receptor)
- Agtr1a (angiotensin II receptor, type 1a)
- Agtr1b (angiotensin II receptor, type 1b)
- Akt1 (AKT serine/threonine kinase 1)
- App (amyloid beta precursor protein)
- Bace1 (beta-secretase 1)
- Bax (BCL2 associated X, apoptosis regulator)
- Bcl2 (BCL2, apoptosis regulator)
- Bdnf (brain-derived neurotrophic factor)
- Casp3 (caspase 3)
- Creb1 (cAMP responsive element binding protein 1)
- Gdnf (glial cell derived neurotrophic factor)
- Hmgb1 (high mobility group box 1)
- Htr1a (5-hydroxytryptamine receptor 1A)
- Igf1 (insulin-like growth factor 1)
- Igfbp7 (insulin-like growth factor binding protein 7)
- Il1b (interleukin 1 beta)
- Il1rn (interleukin 1 receptor antagonist)
- Il6 (interleukin 6)
- Ireb2 (iron responsive element binding protein 2)
- Mapk1 (mitogen activated protein kinase 1)
- Mapk3 (mitogen activated protein kinase 3)
- Mir320a (microRNA 320a)
- Ngf (nerve growth factor)
- Nr3c1 (nuclear receptor subfamily 3, group C, member 1)
- Nr3c2 (nuclear receptor subfamily 3, group C, member 2)
- Ntrk2 (neurotrophic receptor tyrosine kinase 2)
- Pik3cb (phosphatidylinositol-4,5-bisphosphate 3-kinase, catalytic subunit beta)
- Tlr2 (toll-like receptor 2)
- Tlr4 (toll-like receptor 4)
- Tnf (tumor necrosis factor)
- Tph2 (tryptophan hydroxylase 2)
